Organism: Homo sapiens
Source: Harmonizome dataset WikiPathways Pathways 2024
Set type: pathway
Association: protein-pathway associations from curated pathways
Measurement: association by literature curation

Genes (25):
AKT3 PIK3CG PTGER1 EGFR PTGS2 MMP1 PLA1A PIK3CB SRC PTGES2 AKT2 PIK3CA HRAS AKT1 PIK3CD NRAS CYP19A1 MAPK3 BRAF MAPK1 ESR1 PTGER3 PTGER4 PTGER2 KRAS

Set: Relationship between inflammation COX 2 and EGFR
Link: https://www.wikipathways.org/pathways/WP4483.html
